Organism: Homo sapiens
Source: GTRD 20.06
Method: at least one ChIP-seq meta-cluster of the factor in the promoter, -1000 to +100 bp from the transcription start site

Bound genes (30):
- SNORD118 (small nucleolar RNA, C/D box 118)
- ATP6V0D1 (ATPase H+ transporting V0 subunit d1)
- MPND (MPN domain containing)
- ENSG00000255220
- IL2RA (interleukin 2 receptor subunit alpha)
- LOC124902105 (uncharacterized LOC124902105)
- SNORD13 (small nucleolar RNA, C/D box 13)
- ZFAND3 (zinc finger AN1-type containing 3)
- LINC00477 (long independently transcribed non-coding RNA 477)
- PGBD3P2 (piggyBac transposable element derived 3 pseudogene 2)
- ENSG00000243251
- MBD6 (methyl-CpG binding domain protein 6)
- LRSAM1 (leucine rich repeat and sterile alpha motif containing 1)
- ENSG00000229664
- DDIT3 (DNA damage inducible transcript 3)
- ENSG00000227036
- LINC00486 (long independently transcribed non-coding RNA 486)
- AC245014.3
- ENSG00000278144
- RPL12 (ribosomal protein L12)
- ENSG00000279129
- ENSG00000263934
- RNVU1-14 (RNA, variant U1 small nuclear 14)
- RNVU1-28 (RNA, variant U1 small nuclear 28)
- TTI2 (TELO2 interacting protein 2)
- ELAVL4 (ELAV like RNA binding protein 4)
- RNU4-2 (RNA, U4 small nuclear 2)
- NEAT1 (nuclear paraspeckle assembly transcript 1)
- RNVU1-15 (RNA, variant U1 small nuclear 15)
- ENSG00000278050

Factor: SVIL (supervillin)
